Gene set: BRCA1/2-NEG HIGH-RISK BREAST CANCER
Species: Homo sapiens
Database: Enrichr library GWAS Catalog 2025
Set type: genes mapped to variants associated with a trait
Resource: https://www.ebi.ac.uk/gwas

Genes (13):
- ASPH (aspartate beta-hydroxylase)
- BET1 (Bet1 golgi vesicular membrane trafficking protein)
- CCDC170 (coiled-coil domain containing 170)
- DCAF12 (DDB1 and CUL4 associated factor 12)
- DOCK1 (dedicator of cytokinesis 1)
- ESR1 (estrogen receptor 1)
- FGFR2 (fibroblast growth factor receptor 2)
- ITPR2 (inositol 1,4,5-trisphosphate receptor type 2)
- NTN4 (netrin 4)
- PDE7B (phosphodiesterase 7B)
- SIAH2 (siah E3 ubiquitin protein ligase 2)
- SLC39A11 (solute carrier family 39 member 11)
- TOX3 (TOX high mobility group box family member 3)
